Microcebus simmonsi: curated Gene Ontology annotations
Source: UniProt-GOA
Evidence codes: ISS sequence or structural similarity

mitochondrial inner membrane (cellular component, GO:0005743)
- MT-ND4 (NADH-ubiquinone oxidoreductase chain 4): located in, ISS
- MT-ND4L (NADH-ubiquinone oxidoreductase chain 4L): located in, ISS

respiratory chain complex I (cellular component, GO:0045271)
- MT-ND4L: part of, ISS

mitochondrial electron transport, NADH to ubiquinone (biological process, GO:0006120)
- MT-ND4: involved in, ISS

mitochondrial respiratory chain complex I assembly (biological process, GO:0032981)
- MT-ND4: involved in, ISS

NADH dehydrogenase (ubiquinone) activity (molecular function, GO:0008137)
- MT-ND4: enables, ISS
- MT-ND4L: enables, ISS
